# hypermanganesemia with dystonia 1

Organism: Rattus norvegicus
Source: Rat Genome Database disease ontology annotations
Evidence codes: ISO sequence orthology

A hypermanganesemia with dystonia that is characterized by increased serum manganese, motor neurodegeneration with extrapyramidal features, polycythemia, and hepatic dysfunction and has material basis in homozygous mutation in the SLC30A10 gene on chromosome 1q41.

Genes annotated directly (1):
- Slc30a10 (solute carrier family 30, member 10): ISO from OMIM; ISO from CTD PMID:22341971; ISO from ClinVar PMID:22934317

Identifier: DOID:0080536
Synonyms: dystonia-parkinsonism, hypermanganesemia, polycythemia, and chronic liver disease; Hepatic Cirrhosis, Dystonia, Polycythaemia, and Hypermanganesaemia; Hepatic Cirrhosis, Dystonia, Polycythemia, and Hypermanganesemia; HMDPC; HMNDYT1; Hypermanganesemia with Dystonia, Polycythemia and Cirrhosis
Parent terms: is a hypermanganesemia with dystonia; is a liver cirrhosis; is a polycythemia
